Organism: Homo sapiens
Source: Harmonizome dataset GAD Gene-Disease Associations
Set type: disease
Association: gene-disease associations curated from genetic association studies
Measurement: genetic association by data aggregation from genome-wide association and other genetic association studies

Genes (10):
- BCL11A (BCL11 transcription factor A)
- CCR5 (C-C motif chemokine receptor 5)
- CYP2C19 (cytochrome P450 family 2 subfamily C member 19)
- F2 (coagulation factor II, thrombin)
- F5 (coagulation factor V)
- HBB (hemoglobin subunit beta)
- HBS1L (HBS1 like translational GTPase)
- HP (haptoglobin)
- MTHFR (methylenetetrahydrofolate reductase)
- MYB (MYB proto-oncogene, transcription factor)

Gene set: anemia, sickle cell; sickle cell anemia
disease cluster belonging to disease group hematological (Genetic Association Database)
